Organism: Homo sapiens
Source: Harmonizome dataset HPO Gene-Disease Associations
Set type: phenotype
Association: gene-phenotype associations by mapping disease genes to disease phenotypes
Measurement: association by data aggregation

Genes (36):
- ABCC9 (ATP binding cassette subfamily C member 9)
- AGA (aspartylglucosaminidase)
- AKT1 (AKT serine/threonine kinase 1)
- ALMS1 (ALMS1 centrosome and basal body associated protein)
- AMER1 (APC membrane recruitment protein 1)
- ANKH (ANKH inorganic pyrophosphate transport regulator)
- CA2 (carbonic anhydrase 2)
- COL11A1 (collagen type XI alpha 1 chain)
- COL1A1 (collagen type I alpha 1 chain)
- COX4I2 (cytochrome c oxidase subunit 4I2)
- DLX3 (distal-less homeobox 3)
- FLNA (filamin A)
- GJA1 (gap junction protein alpha 1)
- GJB6 (gap junction protein beta 6)
- GNAS (GNAS complex locus)
- GNPTAB (N-acetylglucosamine-1-phosphate transferase subunits alpha and beta)
- GNPTG (N-acetylglucosamine-1-phosphate transferase subunit gamma)
- HHAT (hedgehog acyltransferase)
- IDUA (alpha-L-iduronidase)
- LRP4 (LDL receptor related protein 4)
- LRP5 (LDL receptor related protein 5)
- NOTCH2 (notch receptor 2)
- PHEX (phosphate regulating endopeptidase X-linked)
- PIK3CA (phosphatidylinositol-4,5-bisphosphate 3-kinase catalytic subunit alpha)
- PRKAR1A (protein kinase cAMP-dependent type I regulatory subunit alpha)
- PTDSS1 (phosphatidylserine synthase 1)
- PTEN (phosphatase and tensin homolog)
- PTH1R (parathyroid hormone 1 receptor)
- RPS6KA3 (ribosomal protein S6 kinase A3)
- RUNX2 (RUNX family transcription factor 2)
- SLC29A3 (solute carrier family 29 member 3)
- SMAD4 (SMAD family member 4)
- SOST (sclerostin)
- TBXAS1 (thromboxane A synthase 1)
- TNFRSF11B (TNF receptor superfamily member 11b)
- TNFSF11 (TNF superfamily member 11)

Gene list: cranial hyperostosis
Excessive growth of the bones of cranium, i.e., of the skull. (Human Phenotype Ontology, HP_0004437)
Link: http://compbio.charite.de/hpoweb/showterm?id=HP:0004437
